# CBX2 (chromobox 2) (part 1 of 3)

Organism: Homo sapiens
Source: GTRD 20.06
Method: at least one ChIP-seq meta-cluster of the factor in the promoter, -1000 to +100 bp from the transcription start site

Bound genes (7541):
A2MP1 A4GALT AADAT AAK1 AASDH AATF ABCA17P ABCA4 ABCB10 ABCB4 ABCB9 ABCC12 ABCC3 ABCC9 ABCE1 ABCF1 ABCF2 ABCF3 ABCG2 ABCG4 ABHD1 ABHD12B ABHD13 ABHD16A ABHD18
ABHD5 ABI3 ABITRAM ABO ABR ABRACL ABT1 ABTB3 AC000041.2 AC000067.1 AC000403.1 AC002310.4 AC002428.2 AC002470.1 AC003102.1 AC003986.3 AC004080.1 AC004156.1 AC004801.3 AC004801.5 AC004803.1 AC004837.3 AC004839.2 AC004877.1 AC004917.1
AC005180.1 AC005229.4 AC005256.1 AC005332.4 AC005486.1 AC005562.1 AC005625.1 AC005696.1 AC005736.2 AC005746.2 AC005786.2 AC006026.3 AC006299.1 AC006449.6 AC006450.2 AC006538.3 AC006547.2 AC006946.2 AC007193.2 AC007250.1 AC007327.2 AC007463.1 AC007608.2 AC007619.1 AC007637.1
AC007663.3 AC007663.4 AC007686.2 AC007881.3 AC007950.2 AC007993.2 AC008525.2 AC008543.5 AC008572.1 AC008608.2 AC008676.1 AC008738.5 AC008760.2 AC008764.6 AC008808.1 AC008840.1 AC008897.2 AC008992.1 AC009108.3 AC009126.1 AC009133.4 AC009154.2 AC009163.7 AC009166.1 AC009242.1
AC009309.1 AC009403.2 AC009654.1 AC009961.1 AC010175.1 AC010205.1 AC010271.2 AC010320.1 AC010327.5 AC010333.3 AC010336.1 AC010401.2 AC010504.1 AC010542.4 AC010551.1 AC010551.2 AC010551.3 AC010654.1 AC010894.3 AC010913.1 AC011445.2 AC011700.1 AC012065.1 AC012313.5 AC012313.7
AC012339.1 AC012358.3 AC012506.3 AC012507.3 AC012560.1 AC013394.1 AC013472.2 AC013553.3 AC013553.4 AC015726.2 AC015802.4 AC015813.1 AC015853.2 AC015961.2 AC015977.2 AC016027.2 AC016229.2 AC016257.1 AC016405.2 AC016877.3 AC017083.1 AC017100.1 AC018358.1 AC018553.1 AC018695.2
AC020656.1 AC020659.2 AC020765.2 AC020910.5 AC020934.2 AC021188.1 AC021491.3 AC021594.1 AC022182.1 AC022509.3 AC023194.3 AC023302.1 AC023389.1 AC023509.3 AC023794.6 AC023830.3 AC024619.1 AC025265.2 AC026202.2 AC026333.3 AC026470.3 AC026691.1 AC026770.1 AC027031.1 AC027031.2
AC027271.1 AC027277.1 AC027451.1 AC027801.1 AC027801.3 AC034102.3 AC034229.1 AC034232.2 AC048341.2 AC055717.2 AC060234.3 AC063962.1 AC064836.3 AC067750.1 AC067930.1 AC068205.1 AC068205.2 AC068389.1 AC068389.2 AC068594.1 AC068790.5 AC068987.2 AC069213.1 AC073176.1 AC073314.1
AC073389.1 AC073508.3 AC074029.3 AC078850.2 AC078909.1 AC078909.2 AC079174.1 AC079305.1 AC079305.3 AC079610.1 AC079790.1 AC079801.1 AC083880.1 AC084262.1 AC084864.1 AC084871.1 AC087239.1 AC087623.2 AC090099.1 AC090116.1 AC090164.3 AC090607.5 AC090630.1 AC090826.2 AC090912.1
AC091045.1 AC091271.1 AC091544.4 AC091588.1 AC091849.2 AC091917.1 AC092111.2 AC092117.1 AC092142.2 AC092162.2 AC092168.2 AC092295.1 AC092535.4 AC092675.2 AC092687.2 AC092720.1 AC092944.1 AC093249.2 AC093503.1 AC093512.1 AC093599.1 AC093627.1 AC093833.1 AC096649.1 AC096677.2
AC097358.2 AC098850.2 AC098934.4 AC099066.1 AC099314.1 AC099786.1 AC100791.3 AC100830.2 AC103563.2 AC103702.1 AC103740.2 AC104063.1 AC104066.3 AC104123.1 AC104187.1 AC104461.1 AC104472.1 AC104506.1 AC104662.2 AC104794.2 AC105275.1 AC105389.1 AC106028.2 AC106738.1 AC106745.1
AC106789.1 AC106795.5 AC106900.1 AC108067.1 AC108134.2 AC108472.1 AC108482.1 AC108863.2 AC110011.1 AC110769.2 AC112220.2 AC112503.2 AC113192.3 AC113194.1 AC114803.1 AC114956.1 AC114956.3 AC116351.2 AC116667.1 AC118553.1 AC118754.2 AC119677.1 AC120498.9 AC124067.4 AC126177.3
AC126768.1 AC126768.2 AC127002.2 AC127024.2 AC134043.2 AC134312.2 AC135279.4 AC138466.1 AC139100.1 AC139491.3 AC211476.2 AC233728.1 AC233992.3 AC239799.1 AC242426.2 AC242426.3 AC243773.1 AC245452.5 ACACB ACAD9 ACADL ACADM ACAN ACAT1 ACBD5
ACE ACER3 ACHE ACIN1 ACLY ACOT12 ACOT13 ACOT7 ACOX3 ACOXL ACP1 ACP5 ACP7 ACSBG1 ACSF3 ACSL5 ACSL6 ACSS2 ACSS3 ACTG1 ACTG1P16 ACTMAP ACTN2 ACTR3 ACTR3C
ACVR1 ACVR1B ACVR2A ACY3 AD000671.3 ADA ADA2 ADAD2 ADAM10 ADAM17 ADAMTS17 ADAMTS3 ADAMTS5 ADAMTS9 ADAP2 ADAR ADARB1 ADAT2 ADCY4 ADCY7 ADCY9 ADCYAP1 ADCYAP1R1 ADD3-AS1 ADGB-DT
ADGRA1 ADGRB3 ADGRD2 ADGRF1 ADGRF5P1 ADGRG1 ADGRL1 ADGRL3 ADIG ADISSP ADORA2B ADPGK ADPRH ADRB1 ADSS2 ADTRP AF213884.3 AFAP1 AFAP1L2 AFF1 AFF3 AFG1L AFG2A AFG2B AFG3L1P
AFG3L2 AFTPH AGA AGAP3 AGGF1 AGK AGK-DT AGPAT5 AGPS AGPS-DT AHCTF1 AHCYL1 AHI1 AHI1-DT AHNAK AHSA2P AIDA AIF1L AIFM1 AIFM3 AIG1 AIM2 AIMP1 AIMP2 AIRIM
AJAP1 AK4 AK5 AK7 AKAP10 AKAP3 AKAP8 AKAP9 AKNAD1 AKR1A1 AKR1B1 AKR1D1 AKR7A2 AKT2 AKT3 AL008718.2 AL008723.1 AL021578.1 AL022313.4 AL023806.1 AL023881.1 AL031123.2 AL031432.3 AL031658.2 AL031687.1
AL031716.1 AL031733.2 AL033528.2 AL035425.2 AL049597.2 AL049651.2 AL049780.2 AL049836.1 AL049869.2 AL049874.3 AL050344.1 AL050402.1 AL050403.2 AL078605.1 AL080276.2 AL096828.2 AL117335.1 AL118522.1 AL121906.1 AL122034.1 AL132655.3 AL132857.1 AL133387.2 AL136309.4 AL137802.2
AL137856.1 AL138831.1 AL138831.2 AL138885.2 AL138995.1 AL139099.4 AL157786.1 AL158032.2 AL158151.3 AL158211.1 AL158211.2 AL158211.3 AL160291.1 AL161669.3 AL161729.4 AL161937.1 AL162171.1 AL162724.1 AL353052.2 AL353708.3 AL353771.1 AL355075.3 AL355075.4 AL355482.1 AL355490.2
AL355810.1 AL356489.1 AL357054.3 AL357314.1 AL357673.2 AL358334.1 AL358790.1 AL358876.2 AL358933.1 AL359182.1 AL359232.1 AL359397.1 AL359555.1 AL359764.1 AL359878.1 AL359881.2 AL360012.1 AL360182.2 AL360268.1 AL360270.3 AL390294.1 AL390816.2 AL391262.1 AL392046.1 AL450263.1
AL450469.1 AL451081.1 AL451085.1 AL512310.9 AL512625.2 AL513324.1 AL513327.1 AL583839.1 AL590787.1 AL591178.1 AL591222.1 AL591686.1 AL627171.1 AL645608.1 AL645608.4 AL645939.4 AL645941.1 AL662844.3 AL662844.4 AL691432.2 AL713965.1 AL732314.4 ALDH1A3-AS1 ALDH3A2 ALDH4A1
ALDH7A1 ALDOA ALG14 ALG2 ALG3 ALG5 ALG8 ALKAL1 ALKBH3-AS1 ALKBH5 ALKBH8 ALOX5 ALPK1 ALPK2-AS1 ALPK3 ALX1 AMBRA1 AMDHD1 AMIGO2 AMN AMN1 AMN1-AS1 AMOTL1 AMPH AMZ1
AMZ2P1 ANAPC10 ANAPC13 ANAPC16 ANAPC2 ANAPC5 ANGEL1 ANGEL2 ANGPTL2 ANK1 ANKH ANKLE2 ANKRA2 ANKRD11-AS2 ANKRD11-DT ANKRD17 ANKRD17-DT ANKRD19P ANKRD24 ANKRD26 ANKRD28 ANKRD29 ANKRD33B ANKRD34C-AS1 ANKRD40
ANKRD42 ANKRD42-DT ANKRD53 ANKRD6 ANKRD60 ANKRD62P1 ANKS1B ANKS4B ANKS6 ANKUB1 ANO1 ANO10 ANO6 ANO8 ANP32B ANP32E ANTKMT ANTXR2 ANXA2R ANXA2R-AS1 ANXA3 ANXA4 ANXA5 AOC4P AOPEP
AOX1 AOX2P AP000282.1 AP000547.3 AP000553.2 AP000769.2 AP001046.1 AP001062.2 AP001107.3 AP001267.2 AP001269.4 AP001412.1 AP001476.3 AP001628.2 AP001922.2 AP002433.1 AP003064.2 AP003071.3 AP005262.2 AP005271.1 AP005901.2 AP006287.2 AP1G1 AP1M2 AP2B1
AP2S1 AP3B1 AP3S1 AP3S2 AP4B1 AP5M1 APBA2 APBA3 APBB1 APBB1IP APBB3 APC APCDD1L APCDD1L-DT APEX2 APLNR APLP1 APOB APOLD1 APOLTP APOM AQP11 AQP2 AQP4-AS1 AQP5
ARAP3 ARFGEF1 ARFGEF1-DT ARFRP1 ARGLU1 ARHGAP1 ARHGAP10 ARHGAP11B-DT ARHGAP12 ARHGAP21 ARHGAP22 ARHGAP24 ARHGAP25 ARHGAP26 ARHGAP27 ARHGAP28 ARHGAP29-AS1 ARHGAP36 ARHGAP40 ARHGAP44 ARHGAP45 ARHGEF1 ARHGEF11 ARHGEF19 ARHGEF25
ARHGEF3 ARHGEF37 ARHGEF4 ARHGEF7 ARHGEF7-AS2 ARID1A ARID1B ARID3C ARID5A ARID5B ARIH1 ARIH2 ARL6IP6 ARL8B ARMC12 ARMCX2 ARMH1 ARMH3 ARPC1A ARPC5 ARPC5L ARPIN-AP3S2 ARPP21 ARRB1 ARRDC3
ARRDC3-AS1 ARSK ARSL ARV1 ARVCF ARX AS3MT ASAP1 ASAP2 ASB14 ASB5 ASB7 ASCC1 ASH2L ASIC1 ASIC4 ASPA ASPHD2 ASRGL1 ASTN1 ASXL1 ASXL2 ATAD1 ATAD3A ATAD5
ATF3 ATF6 ATF6-DT ATF7IP2 ATG10 ATG12 ATG16L2 ATG3 ATG4C ATG5 ATG7 ATL1 ATL3 ATM ATP10A ATP11A ATP13A3 ATP13A4 ATP1A1-AS1 ATP1A2 ATP1A3 ATP1A4 ATP1B1 ATP2A2 ATP2B1
ATP2B2 ATP2B4 ATP2C1 ATP2C2 ATP5F1D ATP5IF1 ATP5MC1 ATP5MC3 ATP5PB ATP5PF ATP5PO ATP6V0A4 ATP6V0B ATP6V0D1 ATP6V0D1-DT ATP6V1B2 ATP6V1C2 ATP6V1F ATP6V1G1 ATP7B ATPAF1 ATR ATRAID ATRN ATXN7L1
ATXN7L2 AUNIP AUP1 AURKA AURKAIP1 AURKBP1 AUTS2 AVEN AXL AZGP1 AZI2 B2M B3GALNT1 B3GALNT2 B3GALT1-AS1 B3GALT9 B3GAT1 B3GAT2 B3GNT5 B4GALNT1 B4GALT1 B4GALT6 B4GALT7 BACE1 BACE2
BACH2 BAG6 BAHCC1 BAHD1 BAIAP2 BAMBI BANF1 BAP1 BARHL1 BARX1 BARX1-DT BARX2 BATF3 BAZ1A-AS1 BAZ2A BBIP1 BBIP1P1 BBS2 BCAP29 BCAR1 BCAR3 BCAS1 BCAS2 BCAT1 BCL11A
BCL2 BCL2L11 BCL2L2 BCL2L2-PABPN1 BCL3 BCL6 BCL9 BCLAF1 BCO1 BCOR BCORL1 BCR BCRP4 BCRP8 BDH1 BDNF BDNF-AS BEAN1 BEGAIN BEND6 BEND7 BET1 BET1L BHLHE41 BICD1
BICD2 BICDL1 BICDL2 BICRAL BIN1 BIRC3 BIRC5 BIRC6 BIVM BKGD BLCAP BLOC1S1 BLOC1S2 BLOC1S4 BLOC1S5 BLOC1S5-TXNDC5 BLTP3A BLVRB BMAL2 BMERB1 BMI1 BMP1 BMP2K BMP2K-DT BMP3
BMP6 BMP7 BMP8A BMPR1A BMPR1B BMPR2 BMS1 BMS1P4 BMS1P4-AGAP5 BNIP1 BNIP3 BNIP3L BOD1 BOD1L1 BOLA1 BORCS7 BPI BPNT1 BRD2 BRD3 BRD7 BRD8 BRDT BRI3 BRINP2
BRIP1 BRIX1 BRK1 BRMS1 BROX BRWD1 BSDC1 BSG BTBD10 BTBD9 BTD BTF3L4 BTG1 BTK BTN2A1 BTN2A3P BTNL12P BTNL9 BTRC BUD13 BUD13-DT BUD23 BX255923.1 BYSL C10orf143
C10orf53 C10orf88 C10orf88B C11orf71 C11orf98 C12orf56 C13orf42 C14orf39 C15orf40 C15orf61 C17orf67 C17orf75 C19orf44 C19orf47 C1GALT1P3 C1orf174 C1orf220 C1orf226 C1orf35 C1orf53 C1orf94 C1QB C1QL3 C1QTNF4 C1S
C2 C21orf91 C22orf39 C2CD2 C2CD3 C2CD4C C2CD4D C2CD5 C2orf15 C2orf42 C2orf72 C3AR1 C3orf80 C3orf86P C4orf33 C4orf36 C4orf46 C5 C5orf24 C5orf34 C6orf120 C6orf141 C6orf47 C6orf52 C6orf62
C6orf89 C9 C9orf163 C9orf43 C9orf78 CA10 CA13 CA3 CABLES1 CABP1 CABP1-DT CACNA1A CACNA1E CACNA1F CACNA1G-AS1 CACNB4 CACUL1 CACYBP CADM1 CADPS CADPS2 CALB1 CALCOCO2 CALCR CALD1
CALHM6 CALM1 CALM2 CALM3 CALR3 CAMK2B CAMK2N2 CAMKMT CAMTA1 CAND1 CANX CAPN7 CAPN9 CAPNS1 CAPS2 CAPZA1 CAPZA2 CARD8-AS1 CARF CASKIN2 CASP2 CASP7 CASP9 CASR CASS4
CAST CASZ1 CATSPERD CATSPERZ CAV2 CAV2-DT CBARP CBFB CBLL1 CBLL1-AS1 CBR3 CBR3-AS1 CBR4 CBX1 CBX3 CBX3P2 CBX4 CBX5 CBX6 CBX8 CC2D1B CCAR1 CCAR2 CCDC102B CCDC110
CCDC12 CCDC122 CCDC126 CCDC127 CCDC13 CCDC136 CCDC137 CCDC14 CCDC159 CCDC163 CCDC170 CCDC174 CCDC177 CCDC181 CCDC182 CCDC187 CCDC191 CCDC194 CCDC3 CCDC34 CCDC40 CCDC43 CCDC47 CCDC6 CCDC60
CCDC66 CCDC7 CCDC8 CCDC83 CCDC85B CCDC86 CCDC86P1 CCDC87 CCDC88A CCDC88B CCDC90B CCDC91 CCDC97 CCER2 CCK CCNA1 CCNA2 CCNC CCND1 CCND3 CCNG2 CCNI CCNJL CCNL1 CCNL2
CCNO CCNT1 CCNT2 CCNYL1 CCPG1 CCR5 CCS CCT3 CCT6B CCT8 CCT8L2 CD180 CD24 CD302 CD320 CD34 CD40LG CD44 CD44-DT CD53 CD55 CD58 CD6 CD63 CD63-AS1
CD72 CDAN1 CDC123 CDC14A CDC42BPA CDC42BPB CDC42SE1 CDC45 CDC50A CDC7 CDC73 CDCA5 CDCA7 CDCA8 CDH13 CDH13-AS2 CDH23 CDH3 CDH6 CDHR1 CDHR3 CDK1 CDK11A CDK11B CDK12
CDK17 CDK18 CDK4 CDK5 CDK5RAP1 CDK8 CDKAL1 CDKL1 CDKL2 CDKL5 CDKN2AIP CDKN2B CDKN2C CDO1 CDR2 CDYL CELA2A CELF2 CELF4 CELP CELSR3 CEMIP2 CENPBD1P CENPK CENPL
CENPO CENPU CENPW CEP104 CEP112 CEP164 CEP170 CEP192 CEP20 CEP290 CEP43 CEP44 CEP57L1 CEP63 CEP78 CEP97 CEPT1 CERS4 CERS6 CERT1 CETN3 CETN3-AS1 CFAP107 CFAP184 CFAP20
CFAP221 CFAP251 CFAP276 CFAP298 CFAP298-TCP10L CFAP410 CFAP43 CFAP57 CFAP58 CFAP58-DT CFAP61 CFAP65 CFAP73 CFAP74 CFAP91 CFAP97D1 CFB CFDP1 CFH CFL1 CFL1P1 CFL2 CFLAR CFTR CGNL1
CH25H CHAC1 CHAC2 CHAF1B CHCHD1 CHCHD2 CHCHD3 CHCHD4 CHCHD5 CHD1 CHD5 CHD7 CHD9 CHERP CHI3L2 CHIC2 CHILL1 CHIT1 CHL1 CHML CHMP1AP1 CHMP1B CHMP3 CHMP4A CHMP4B
CHMP6 CHN1 CHN2 CHODL CHPT1 CHRD CHRDL2 CHRM1-AS1 CHRM3 CHRNA2 CHRNA4 CHRNA9 CHST11 CHST6 CHST8 CHSY1 CHSY3 CHURC1 CHURC1-FNTB CIAO1 CIAO2A CIAO3 CIB4 CIC CIDEC
CIITA CILK1 CIMAP1B CIMIP6 CIROZ CISD1 CISD2 CISH CISTR CITED2 CIZ1 CKAP2 CKAP2-DT CKAP5 CKLF CKLF-CMTM1 CKMT2-AS1 CLASP1 CLASP2 CLCA4-AS1 CLCN1 CLCN3 CLCN6 CLDN10 CLDN12
CLDN14-AS1 CLDN5 CLDN7 CLEC11A CLEC16A CLEC2L CLIC1 CLIC4 CLIC6 CLIP1 CLIP2 CLMB CLN6 CLN8 CLOCK CLP1 CLPP CLPSL1 CLPSL2 CLPTM1 CLPTM1L CLSTN3 CLTB CLTC CLU
CLUH CLVS2 CLYBL CMBL CMPK2 CMTM2 CMTM3 CMTM7 CMTR1 CNBD2 CNGA1 CNIH1 CNKSR3 CNNM1 CNOT10 CNOT11 CNOT2 CNOT4 CNOT6L CNOT8 CNPY1 CNPY2 CNR1 CNST CNTFR
CNTNAP2 CNTNAP5 COA5 COA6 COA6-AS1 COA7 COCH COG2 COL13A1 COL15A1 COL19A1 COL27A1 COL2A1 COL4A1 COL4A2 COL4A5 COL4A6 COL6A4P1 COL6A5 COL8A1 COL9A2 COLCA1 COLEC11 COLEC12 COLGALT2
COLQ COMMD2 COMMD3 COMMD3-BMI1 COMMD7 COMMD9 COMP COMT COP1 COPB1 COPS2 COPS4 COPS6 COPS7B COPS8 COPS8-DT COQ4 COQ5 COQ8A CORO7 COSMOC COTL1 COX16 COX17 COX18
COX20 COX4I1 COX5A COX6A1 COX6B1 COX6C COX8A COXFA4 CP CPA2 CPA4 CPD CPEB1 CPEB1-AS1 CPEB3 CPLANE1 CPLX2 CPNE5 CPSF1 CPSF4 CPT1A CPVL CR786580.1 CRABP1 CRACD
CRAMP1 CREB3L2 CREB3L4 CREB5 CREBL2 CREM CRHR2 CRIP2 CRISPLD2 CRLF1 CRLS1 CRNKL1 CROCCP2 CROCCP3 CRPPA CRPPA-AS1 CRTAC1 CRTAP CRTC3 CRYBA2 CRYBG1 CRYL1 CRYZ CS CSDE1
CSF1 CSF1R CSGALNACT1 CSGALNACT1-AS1 CSGALNACT2 CSGALNACT2-DT CSKMT CSMD2 CSMD3 CSNK1A1 CSNK1G3 CSNK2B CSPG4P13 CSRNP2 CSRP1 CSRP1-AS1 CSTF1 CSTPP1 CT75 CTB-30L5.1 CTCF CTDNEP1 CTDSPL2 CTNNA2 CTNNB1
CTNNBIP1 CTNNBL1 CTNND2 CTPS1 CTSA CTSE CTSS CTTN CTTNBP2 CTU1 CTU2 CTXND1 CUEDC1 CUL1 CUL2 CUL7 CUX2 CWC25 CWF19L2 CWH43 CXCL10 CXCL16 CXCL2 CXXC1 CXXC5
CXXC5-AS1 CYB561A3 CYB5D1 CYB5D2 CYB5R2 CYBRD1 CYCS CYMP CYP11A1 CYP11B1 CYP11B2 CYP1A1 CYP1B1-AS1 CYP20A1 CYP24A1 CYP26A1 CYP26B1 CYP27A1 CYP27B1 CYP27C1 CYP2B7P CYP2R1 CYP4V2 CYP7B1 CYP8B1
CYREN CYSRT1 CZIB CZIB-DT DAAM1 DAB1 DAB2 DACH1 DACT1 DAGLB DAO DAP DAP-DT DAPK3 DARS2 DAZAP1 DBF4 DBF4B DBNDD1 DBX1 DCAF12 DCAF13 DCAF17 DCAF5 DCAF6
DCAF8 DCAKD DCBLD1 DCHS1 DCLK3 DCLRE1A DCLRE1B DCLRE1C DCP1A DCPH1 DCTN2 DCUN1D4 DCXR DCXR-DT DDA1 DDC DDI2 DDIT4 DDX1 DDX12B DDX18 DDX19A DDX19A-DT DDX25 DDX4
DDX41 DDX42 DDX51 DDX54 DDX59-AS1 DDX60L DECR2 DEDD DEFA8P DEGS1 DEK DELE1 DENND11 DENND1B DENND2A DENND2B DENND3 DENND3-AS1 DENND4A DENND5B DENND5B-AS1 DENND6A-DT DENR DENRP4 DEPDC1
DEPDC1B DESI1 DESI2 DEUP1 DFFB DGAT2L7P DGCR2 DGCR5 DGCR5-1 DGCR6L DGCR8 DGKE DGKG DGKH DGKI DHFR2 DHRS13 DHRS7B DHRS9 DHX16 DHX30 DHX32 DHX40 DIP2C DIP2C-AS1
DIS3L DIS3L-AS1 DIXDC1 DKK1 DKK2 DKK3 DLAT DLD DLEU2 DLG1 DLG2 DLG3 DLGAP1 DLGAP1-AS6 DLGAP2-AS1 DLK2 DLL1 DLL4 DLX1 DLX4 DMAP1 DMKN DMRTA2 DMTF1 DMTF1-AS1
DMTN DMXL1 DMXL2 DNA2 DNAAF1 DNAAF10 DNAAF19 DNAAF5 DNAH11 DNAH12 DNAH14 DNAH8 DNAI4 DNAJA3 DNAJB2 DNAJB4 DNAJB6P5 DNAJB8 DNAJC10 DNAJC11 DNAJC16 DNAJC19 DNAJC2 DNAJC22 DNAJC25
DNAJC25-GNG10 DNAJC6 DNAJC9-AS1 DNAL1 DNASE1 DNM1 DNM1L DNMBP DNMT1 DNTTIP2 DOC2A DOCK2 DOCK7 DOCK7-DT DOCK8 DOCK8-AS1 DOK1 DOK6 DPF3 DPH1 DPH5 DPH5-DT DPH6 DPH6-DT DPM3
DPP7 DPP9 DPPA5 DPRXP2 DPY19L2P2 DPY19L2P3 DPY19L2P4 DPY19L4 DPY30 DPYS DPYSL5 DRAM1 DRAM2 DRC11L DRC2 DRC7 DRC8 DRC9 DRD4 DRG2 DRGX DSC2 DSC3 DSE DSP
DSP-AS1 DST DSTYK DTL DTNBP1 DTWD1 DTWD2 DTX1 DUOX2 DUOXA2 DUS2 DUS3L DUSP15 DUSP18 DUSP22 DUSP29 DUSP3 DUSP4 DUSP5 DUSP6 DUTP4 DVL3 DYDC2 DYNC1H1 DYNC1I1
DYNC1I2 DYNC2I2 DYNLL1 DYNLL2 DYNLL2-DT DYNLRB1 DYNLRB2 DYNLT2 DYNLT4 DYRK2 DZIP1 E2F3 E2F6 E4F1 EBF1 EBF4 ECD ECE1 ECE2 ECH1 ECHDC1 ECI2 ECI2-DT ECPAS ECRG4
EDEM1 EDEM2 EDEM3 EDN1 EED EEF1A1P23 EEF1B2 EEF1G EEF2K EEIG2 EFCAB13 EFCAB3 EFCAB6 EFCAB7 EFHB EFHD1 EFR3B EFTUD2 EGLN1 EGR2 EHBP1-AS1 EHD1 EHD2 EID1 EIF1AD
EIF2B3 EIF2B4 EIF2B5 EIF2D EIF3A EIF3D EIF3E EIF3K EIF4A2 EIF4A3 EIF4E EIF4E1B EIF4E2 EIF4E3 EIF4EBP1 EIF4G3 EIF5A EIF5B EIPR1 ELAPOR1 ELAVL1 ELAVL4 ELF1 ELF2 ELF4
ELK3 ELMO1 ELMOD3 ELN ELN-AS1 ELOA ELOA-AS1 ELOB ELOC ELOF1 ELOVL1 ELOVL2-AS1 ELP1 ELP2 ELP3 ELP5 EMC1-AS1 EMC10 EMC2 EMC3 EMC4 EMC7 EMC8 EME2 EMILIN2
EML1 EML4 EML6 EMX1 EMX2 EMX2OS ENAH ENC1 ENDOD1 ENO1 ENOPH1 ENPP1 ENPP3 ENSA ENSG00000004866 ENSG00000105793 ENSG00000106540 ENSG00000111780 ENSG00000112541 ENSG00000115239 ENSG00000119812 ENSG00000124224 ENSG00000125385 ENSG00000132204 ENSG00000137843
ENSG00000139323 ENSG00000140650 ENSG00000141858 ENSG00000144785 ENSG00000148362 ENSG00000151327 ENSG00000156273 ENSG00000158169 ENSG00000158747 ENSG00000159216 ENSG00000163156 ENSG00000164393 ENSG00000166848 ENSG00000168746 ENSG00000169093 ENSG00000174403 ENSG00000176124 ENSG00000176700 ENSG00000177337 ENSG00000177738 ENSG00000177770 ENSG00000179362 ENSG00000180385 ENSG00000180389 ENSG00000181222
ENSG00000181355 ENSG00000182912 ENSG00000183239 ENSG00000184220 ENSG00000184523 ENSG00000185960 ENSG00000186301 ENSG00000186369 ENSG00000186854 ENSG00000187952 ENSG00000188002 ENSG00000188223 ENSG00000188280 ENSG00000188850 ENSG00000188985 ENSG00000196295 ENSG00000196433 ENSG00000196605 ENSG00000196741 ENSG00000196826 ENSG00000197099 ENSG00000197912 ENSG00000197943 ENSG00000198788 ENSG00000203363
ENSG00000203416 ENSG00000203441 ENSG00000204055 ENSG00000204352 ENSG00000204429 ENSG00000204709 ENSG00000204791 ENSG00000205266 ENSG00000205464 ENSG00000205622 ENSG00000205971 ENSG00000211676 ENSG00000212743 ENSG00000213104 ENSG00000213148 ENSG00000213210 ENSG00000213234 ENSG00000213391 ENSG00000213393 ENSG00000213467 ENSG00000213486 ENSG00000213498 ENSG00000213560 ENSG00000213866 ENSG00000214041
ENSG00000214077 ENSG00000214200 ENSG00000214273 ENSG00000214425 ENSG00000214727 ENSG00000214821 ENSG00000214869 ENSG00000214890 ENSG00000215065 ENSG00000215154 ENSG00000215156 ENSG00000215158 ENSG00000215367 ENSG00000215478 ENSG00000215878 ENSG00000215909 ENSG00000216753 ENSG00000217372 ENSG00000217566 ENSG00000217686 ENSG00000218175 ENSG00000219375 ENSG00000219797 ENSG00000219992 ENSG00000221990
ENSG00000223495 ENSG00000223612 ENSG00000223635 ENSG00000223669 ENSG00000223725 ENSG00000223734 ENSG00000223741 ENSG00000223749 ENSG00000224040 ENSG00000224043 ENSG00000224144 ENSG00000224149 ENSG00000224157 ENSG00000224307 ENSG00000224459 ENSG00000224647 ENSG00000224666 ENSG00000224713 ENSG00000224730 ENSG00000224807 ENSG00000224825 ENSG00000224897 ENSG00000224936 ENSG00000225018 ENSG00000225046
ENSG00000225138 ENSG00000225173 ENSG00000225194 ENSG00000225264 ENSG00000225293 ENSG00000225334 ENSG00000225407 ENSG00000225416 ENSG00000225422 ENSG00000225463 ENSG00000225741 ENSG00000225745 ENSG00000225797 ENSG00000225851 ENSG00000225938 ENSG00000225975 ENSG00000225978 ENSG00000226036 ENSG00000226054 ENSG00000226186 ENSG00000226212 ENSG00000226386 ENSG00000226419 ENSG00000226435 ENSG00000226445
ENSG00000226695 ENSG00000226767 ENSG00000226804 ENSG00000226819 ENSG00000226853 ENSG00000226856 ENSG00000226878 ENSG00000226886 ENSG00000226900 ENSG00000227001 ENSG00000227002 ENSG00000227009 ENSG00000227036 ENSG00000227068 ENSG00000227135 ENSG00000227180 ENSG00000227195 ENSG00000227227 ENSG00000227236 ENSG00000227329 ENSG00000227398 ENSG00000227406 ENSG00000227499 ENSG00000227540 ENSG00000227706
ENSG00000227766 ENSG00000227775 ENSG00000228067 ENSG00000228144 ENSG00000228195 ENSG00000228217 ENSG00000228283 ENSG00000228288 ENSG00000228322 ENSG00000228323 ENSG00000228327 ENSG00000228350 ENSG00000228360 ENSG00000228548 ENSG00000228624 ENSG00000228737 ENSG00000228974 ENSG00000228976 ENSG00000229086 ENSG00000229107 ENSG00000229204 ENSG00000229228 ENSG00000229324 ENSG00000229367 ENSG00000229388
ENSG00000229407 ENSG00000229582 ENSG00000229666 ENSG00000229831 ENSG00000229931 ENSG00000229970 ENSG00000230021 ENSG00000230122 ENSG00000230138 ENSG00000230185 ENSG00000230258 ENSG00000230323 ENSG00000230331 ENSG00000230450 ENSG00000230500 ENSG00000230530 ENSG00000230695 ENSG00000230821 ENSG00000230910 ENSG00000230980 ENSG00000231004 ENSG00000231079 ENSG00000231150 ENSG00000231160 ENSG00000231240
ENSG00000231304 ENSG00000231362 ENSG00000231381 ENSG00000231397 ENSG00000231531 ENSG00000231764 ENSG00000231770 ENSG00000231808 ENSG00000231840 ENSG00000231920 ENSG00000232022 ENSG00000232065 ENSG00000232185 ENSG00000232229 ENSG00000232238 ENSG00000232298 ENSG00000232412 ENSG00000232480 ENSG00000232663 ENSG00000232702 ENSG00000232736 ENSG00000232815 ENSG00000232912 ENSG00000232917 ENSG00000233098
ENSG00000233225 ENSG00000233236 ENSG00000233396 ENSG00000233514 ENSG00000233529 ENSG00000233578 ENSG00000233590 ENSG00000233639 ENSG00000233683 ENSG00000233705 ENSG00000233780 ENSG00000233818 ENSG00000233825 ENSG00000233871 ENSG00000234102 ENSG00000234142 ENSG00000234382 ENSG00000234388 ENSG00000234477 ENSG00000234515 ENSG00000234595 ENSG00000234614 ENSG00000234636 ENSG00000234811 ENSG00000234896
ENSG00000235013 ENSG00000235051 ENSG00000235062 ENSG00000235084 ENSG00000235108 ENSG00000235115 ENSG00000235189 ENSG00000235339 ENSG00000235555 ENSG00000235559 ENSG00000235665 ENSG00000235733 ENSG00000235945 ENSG00000236021 ENSG00000236107 ENSG00000236121 ENSG00000236199 ENSG00000236333 ENSG00000236473 ENSG00000236591 ENSG00000236677 ENSG00000236790 ENSG00000236796 ENSG00000236894 ENSG00000236939
ENSG00000236942 ENSG00000237004 ENSG00000237137 ENSG00000237212 ENSG00000237298 ENSG00000237301 ENSG00000237308 ENSG00000237380 ENSG00000237517 ENSG00000237623 ENSG00000237637 ENSG00000237786 ENSG00000237804 ENSG00000237945 ENSG00000237980 ENSG00000238110 ENSG00000238249 ENSG00000238290 ENSG00000239218 ENSG00000239256 ENSG00000239435 ENSG00000239559 ENSG00000239911 ENSG00000239969 ENSG00000239995
ENSG00000240050 ENSG00000240429 ENSG00000240790 ENSG00000240875 ENSG00000240995 ENSG00000241202 ENSG00000241362 ENSG00000241473 ENSG00000241493 ENSG00000241532 ENSG00000242176 ENSG00000242242 ENSG00000243440 ENSG00000243479 ENSG00000243766 ENSG00000243792 ENSG00000243864 ENSG00000244036 ENSG00000244239 ENSG00000244361 ENSG00000244559 ENSG00000244560 ENSG00000245322 ENSG00000245526 ENSG00000245552
ENSG00000245904 ENSG00000245958 ENSG00000246263 ENSG00000246334 ENSG00000247993 ENSG00000248127 ENSG00000248278 ENSG00000248334 ENSG00000248511 ENSG00000248717 ENSG00000248861 ENSG00000249085 ENSG00000249116 ENSG00000249183 ENSG00000249209 ENSG00000249307 ENSG00000249333 ENSG00000249406 ENSG00000249494 ENSG00000249516 ENSG00000249572 ENSG00000249599 ENSG00000249679 ENSG00000249738 ENSG00000249740
